Organism: Sus scrofa
Source: Gene Ontology annotations
Aspect: cellular component
Evidence codes: IBA biological aspect of ancestor; IEA electronic annotation; ISS sequence or structural similarity

Genes annotated directly (4):
- MED1: part of, IEA; ISS; IBA
- MED25: part of, IBA; IEA
- MED30: part of, IBA; IEA
- THRAP3 (thyroid hormone receptor associated protein 3): part of, IBA; IEA

Genes annotated directly: part of, IBA (5):
BCLAF1, MED23, CCNC, BCLAF3, MED28

Genes annotated directly: part of, IEA; IBA (17):
MED11 MED12 MED13 MED14 MED16 MED17 MED18 MED19 MED21 MED22 MED24 MED27 MED31 MED6 MED7 MED8 MED9

Genes annotated directly: part of, IEA (8):
- CDK8 (cyclin dependent kinase 8)
- MED10
- MED12L
- MED13L
- MED20
- MED26
- MED4
- PPARGC1B (PPARG coactivator 1 beta)

GO term: mediator complex
A protein complex that interacts with the carboxy-terminal domain of the largest subunit of RNA polymerase II and plays an active role in transducing the signal from a transcription factor to the transcriptional machinery. The mediator complex is required for activation of transcription of most protein-coding genes, but can also act as a transcriptional corepressor. The Saccharomyces complex contains several identifiable subcomplexes: a head domain comprising Srb2, -4, and -5, Med6, -8, and -11, and Rox3 proteins; a middle domain comprising Med1, -4, and -7, Nut1 and -2, Cse2, Rgr1, Soh1, and Srb7 proteins; a tail consisting of Gal11p, Med2p, Pgd1p, and Sin4p; and a regulatory subcomplex comprising Ssn2, -3, and -8, and Srb8 proteins. Metazoan mediator complexes have similar modular structures and include homologs of yeast Srb and Med proteins.
Identifier: GO:0016592
Synonyms: L mediator complex; Srb-mediator complex
Parent terms: is a nuclear protein-containing complex
